Transcription factor: ZNF157 (zinc finger protein 157)
Species: Homo sapiens
Database: TransmiR v3, ChIP-seq

Level 1: binding at a predicted promoter (2):
hsa-mir-12136 hsa-mir-8089

Level 2: binding at a promoter supported by high-throughput data (1):
- hsa-mir-6866
